Organism: Macaca mulatta
Source: Gene Ontology annotations
Aspect: biological process
Evidence codes: IEA electronic annotation

Genes annotated directly (2):
- APOE (apolipoprotein E): involved in, IEA
- LDLR (low density lipoprotein receptor): involved in, IEA

Further genes annotated to more specific terms (1):
SIRT2

GO term: response to caloric restriction
A change in state or activity of a cell or an organism (in terms of movement, secretion, enzyme production, gene expression, etc.) as a result of a caloric restriction, insufficient food energy intake.
Identifier: GO:0061771
Parent terms: is a response to stress; is a response to nutrient levels
Child terms with annotated genes: cellular response to caloric restriction (1)
